RAD23B (Homo sapiens): relations recorded in MSigDB transcription factor motif sets

RAD23B has its expression controlled by CEBPA; CEBPB; JUN; MAZ; NRF1; PAX4; PPARA [PMID 19710929]; RREB1; SP1.